cholesterol homeostasis (GO:0042632)
Mus musculus, miEAA, GO Annotations mature

microRNAs (11):
- mmu-miR-34a-5p
- mmu-miR-208a-3p
- mmu-miR-19b-3p
- mmu-miR-148a-3p
- mmu-miR-30c-5p
- mmu-miR-33-5p
- mmu-miR-302a-3p
- mmu-miR-122-5p
- mmu-miR-128-3p
- mmu-miR-185-5p
- mmu-miR-144-3p
